Organism: Mus musculus
Source: Alliance of Genome Resources curated wild-type expression
Aspect: anatomical structure

Genes expressed here (77):
- Adcy1 (adenylate cyclase 1): (TS28, RNA in situ) PMID:15844169
- Adgrl1 (adhesion G protein-coupled receptor L1): (TS28, RNA in situ) PMID:38713721
- Adgrl2 (adhesion G protein-coupled receptor L2): (TS28, RNA in situ) PMID:38713721
- Adgrl3 (adhesion G protein-coupled receptor L3): (TS28, RNA in situ) PMID:38713721
- Apc (APC, WNT signaling pathway regulator): (TS28, immunohistochemistry) PMID:19576965
- Arf1 (ARF GTPase 1): (TS28, immunohistochemistry) PMID:38227057
- Arf2 (ARF GTPase 2): (TS28, immunohistochemistry) PMID:38227057
- Arf3 (ARF GTPase 3): (TS28, immunohistochemistry) PMID:38227057
- Bsg (basigin): (TS28, immunohistochemistry) PMID:18456655
- Cadm3 (cell adhesion molecule 3): (TS28, immunohistochemistry) PMID:15893517
- Cadps (Ca2+-dependent secretion activator): (TS28, immunohistochemistry) PMID:16506193
- Cadps2 (Ca2+-dependent activator protein for secretion 2): (TS28, immunohistochemistry) PMID:16506193
- Calb1 (calbindin 1): (TS28, immunohistochemistry) PMID:18186492
- Cdh10 (cadherin 10): (TS28, RNA in situ) PMID:22102170; (TS27, RNA in situ) PMID:22102170
- Cdh11 (cadherin 11): (TS28, RNA in situ) PMID:22102170; (TS27, RNA in situ) PMID:22102170
- Cdh12 (cadherin 12): (TS28, RNA in situ) PMID:22102170
- Cdh18 (cadherin 18): (TS28, RNA in situ) PMID:22102170
- Cdh19 (cadherin 19, type 2): (TS28, RNA in situ) PMID:22102170; (TS27, RNA in situ) PMID:22102170
- Cdh20 (cadherin 20): (TS28, RNA in situ) PMID:22102170; (TS27, RNA in situ) PMID:22102170
- Cdh22 (cadherin 22): (TS27, RNA in situ) PMID:22102170; (TS28, RNA in situ) PMID:22102170
- Cdh24 (cadherin-like 24): (TS27, RNA in situ) PMID:22102170; (TS28, RNA in situ) PMID:22102170
- Cdh6 (cadherin 6): (TS28, RNA in situ) PMID:22102170
- Cdh7 (cadherin 7, type 2): (TS28, RNA in situ) PMID:22102170; (TS27, RNA in situ) PMID:22102170
- Cdh8 (cadherin 8): (TS27, RNA in situ) PMID:22102170; (TS28, RNA in situ) PMID:22102170
- Cdh9 (cadherin 9): (TS28, RNA in situ) PMID:22102170
- Cln5 (ceroid-lipofuscinosis, neuronal 5): (TS28, immunohistochemistry) PMID:15207259
- Cntn2 (contactin 2): (TS27, immunohistochemistry) PMID:11044395
- Crbn (cereblon): (TS28, immunohistochemistry) PMID:20131966
- Dcc (DCC netrin 1 receptor): (TS27, immunohistochemistry) PMID:11044395
- Disc1 (disrupted in schizophrenia 1): (TS28, immunohistochemistry) PMID:18620078
- Efhc1 (EF-hand domain (C-terminal) containing 1): (TS28, immunohistochemistry) PMID:20015616
- Elfn1 (leucine rich repeat and fibronectin type III, extracellular 1): (TS27, immunohistochemistry) PMID:25047565; (TS28, immunohistochemistry) PMID:25047565
- Elmo2 (engulfment and cell motility 2): (TS28, RNA in situ) PMID:31521773
- Epha5 (Eph receptor A5): (TS28, RNA in situ) PMID:19326470; (TS28, knock-in reporter) PMID:19326470; 1 more
- Epop (elongin BC and polycomb repressive complex 2 associated protein): (TS28, RNA in situ) PMID:23180766
- Gad1 (glutamate decarboxylase 1): (TS28, immunohistochemistry) PMID:26776509; (TS28, immunohistochemistry) PMID:18620078
- Gfap (glial fibrillary acidic protein): (TS28, immunohistochemistry) PMID:19576965; (TS28, immunohistochemistry) PMID:8692820
- Gjc2 (gap junction protein, gamma 2): (TS28, RNA in situ) PMID:11160382
- Gpr155 (G protein-coupled receptor 155): (TS28, RNA in situ) PMID:20537985
- Gprin1 (G protein-regulated inducer of neurite outgrowth 1): (TS28, immunohistochemistry) PMID:18729205
- Grm1 (glutamate receptor, metabotropic 1): (TS28, immunohistochemistry) PMID:25047565
- Grm7 (glutamate receptor, metabotropic 7): (TS27, immunohistochemistry) PMID:25047565; (TS28, immunohistochemistry) PMID:25047565
- Hcn1 (hyperpolarization activated cyclic nucleotide gated potassium channel 1): (TS27, immunohistochemistry) PMID:25761792; (TS28, immunohistochemistry) PMID:25761792
- Hcn4 (hyperpolarization-activated, cyclic nucleotide-gated K+ 4): (TS27, immunohistochemistry) PMID:25761792; (TS28, immunohistochemistry) PMID:25761792
- Jph3 (junctophilin 3): (TS28, RNA in situ) PMID:14559359
- Jph4 (junctophilin 4): (TS28, RNA in situ) PMID:14559359
- Kmt5b (lysine methyltransferase 5B): (TS28, RNA in situ) PMID:36897941
- Lingo1 (leucine rich repeat and Ig domain containing 1): (TS28, immunohistochemistry) PMID:18186492
- Mecp2 (methyl CpG binding protein 2): (TS28, RNA in situ) PMID:15780747
- Megf9 (multiple EGF-like-domains 9): (TS28, immunohistochemistry) PMID:16981854
- Nefh (neurofilament, heavy polypeptide): (TS28, immunohistochemistry) PMID:24444792
- Neo1 (neogenin): (TS28, RNA in situ) PMID:23457482; (TS28, immunohistochemistry) PMID:23457482
- Neurog3 (neurogenin 3): (TS28, RNA in situ) PMID:20235092
- Omg (oligodendrocyte myelin glycoprotein): (TS28, immunohistochemistry) PMID:19892785
- Pcdhb16 (protocadherin beta 16): (TS28, immunohistochemistry) PMID:18279309
- Plxna3 (plexin A3): (TS27, RNA in situ) PMID:11683995
- Plxnc1 (plexin C1): (TS27, RNA in situ) PMID:11683995
- Ppfia3 (protein tyrosine phosphatase, receptor type, f polypeptide (PTPRF), interacting protein (liprin), alpha 3): (TS28, immunohistochemistry) PMID:21618221
- Ppt1 (palmitoyl-protein thioesterase 1): (TS28, immunohistochemistry) PMID:10611498
- Pvalb (parvalbumin): (TS28, immunohistochemistry) PMID:18186492; (TS28, immunohistochemistry) PMID:25047565; 2 more
- Rgma (repulsive guidance molecule family member A): (TS28, immunohistochemistry) PMID:23457482; (TS28, RNA in situ) PMID:23457482
- Rgmb (repulsive guidance molecule family member B): (TS28, RNA in situ) PMID:23457482; (TS28, RNA in situ) PMID:15053976
- Slc17a5 (solute carrier family 17 (anion/sugar transporter), member 5): (TS28, immunohistochemistry) PMID:16023578
- Slc17a7 (solute carrier family 17 (sodium-dependent inorganic phosphate cotransporter), member 7): (TS28, immunohistochemistry) PMID:25047565; (TS28, immunohistochemistry) PMID:26776509
- Slc1a2 (solute carrier family 1 (glial high affinity glutamate transporter), member 2): (TS28, RNA in situ) PMID:8601800; (TS27, RNA in situ) PMID:8601800
- Slc1a3 (solute carrier family 1 (glial high affinity glutamate transporter), member 3): (TS28, RNA in situ) PMID:8601800; (TS27, RNA in situ) PMID:8601800
- Slc6a4 (solute carrier family 6 (neurotransmitter transporter, serotonin), member 4): (TS27, immunohistochemistry) PMID:19625505; (TS28, immunohistochemistry) PMID:19625505
- Sst (somatostatin): (TS28, immunohistochemistry) PMID:25047565; (TS28, knock-in reporter) PMID:22246433
- Syp (synaptophysin): (TS27, immunohistochemistry) PMID:22822464
- Tenm1 (teneurin transmembrane protein 1): (TS28, RNA in situ) PMID:38713721
- Tenm2 (teneurin transmembrane protein 2): (TS28, RNA in situ) PMID:38713721
- Tenm3 (teneurin transmembrane protein 3): (TS28, RNA in situ) PMID:38713721
- Tenm4 (teneurin transmembrane protein 4): (TS28, immunohistochemistry) PMID:12915301; (TS28, RNA in situ) PMID:38713721
- Tnfrsf17 (tumor necrosis factor receptor superfamily, member 17): (TS28, immunohistochemistry) PMID:24444792
- Trmt1l (tRNA methyltransferase 1 like): (TS28, knock-in reporter) PMID:17198746
- Unc5d (unc-5 netrin receptor D): (TS28, RNA in situ) PMID:23457482
- Uri1 (URI1, prefoldin-like chaperone): (TS28, immunohistochemistry) PMID:9878255

Structure: hippocampus stratum oriens
Identifier: EMAPA:35412
Parent terms: is a hippocampus layer
